Organism: Candida albicans SC5314
Source: Gene Ontology annotations
Aspect: biological process
Evidence codes: IBA biological aspect of ancestor

Genes annotated directly (3):
- HHT21 (Hht21p): involved in, IBA
- CSE4 (centromeric DNA-binding histone H3-like protein): involved in, IBA
- HHT1 (Hht1p): involved in, IBA

Further genes annotated to more specific terms (17):
KAR3 DAM1 CAALFM_C111250WA HHT2 BUB1 CAALFM_C604120CA CSM1 CAALFM_CR02680WA NUF2 CAALFM_CR06920WA BRN1 CDC14 IPL1 CDC5 CLB2 CDC28 CAALFM_C112660WA

GO term: mitotic metaphase chromosome alignment
A chromosome localization process whereby chromosomes are positioned in a specific order and orientation at the metaphase plate (spindle equator), during mitotic chromosome segregation. This alignment ensures that each daughter cell will receive the correct number of chromosomes during cell division.
Identifier: GO:0007080
Parent terms: is a metaphase chromosome alignment; is a mitotic cell cycle process; part of mitotic sister chromatid segregation
Child terms with annotated genes: attachment of mitotic spindle microtubules to kinetochore (13); microtubule plus-end directed mitotic chromosome migration (1); repair of mitotic kinetochore microtubule attachment defect (5); mitotic metaphase chromosome recapture (1)
